# Elevated expression in Esophageal cancer (cell line group)

Organism: Homo sapiens
Source: Human Protein Atlas

Genes (89):
- PSAPL1 (prosaposin like 1): (cancer enhanced, 2.0 nTPM)
- CALML3 (calmodulin like 3): (cancer enhanced, 92.1 nTPM)
- FOXN1 (forkhead box N1): (group enriched, 3.2 nTPM)
- DSG3 (desmoglein 3): (cancer enhanced, 39.7 nTPM)
- SACK1B (scaffolding CK1 anchoring protein B): (cancer enhanced, 12.9 nTPM)
- C6orf15 (chromosome 6 open reading frame 15): (cancer enhanced, 22.8 nTPM)
- CAPNS2 (calpain small subunit 2): (group enriched, 18.9 nTPM)
- ARTN (artemin): (cancer enhanced, 47.6 nTPM)
- SOX15 (SRY-box transcription factor 15): (cancer enhanced, 53.2 nTPM)
- SLURP2 (secreted LY6/PLAUR domain containing 2): (group enriched, 4.2 nTPM)
- KRT1 (keratin 1): (group enriched, 23.0 nTPM)
- SPRR4 (small proline rich protein 4): (group enriched, 2.0 nTPM)
- SLC39A2 (solute carrier family 39 member 2): (cancer enhanced, 2.2 nTPM)
- SPINK7 (serine peptidase inhibitor Kazal type 7): (group enriched, 3.7 nTPM)
- FZD10 (frizzled class receptor 10): (cancer enhanced, 3.1 nTPM)
- BTNL8 (butyrophilin like 8): (group enriched, 1.8 nTPM)
- MARCO (macrophage receptor with collagenous structure): (cancer enhanced, 1.2 nTPM)
- NOS1 (nitric oxide synthase 1): (cancer enhanced, 4.5 nTPM)
- ANO1 (anoctamin 1): (cancer enhanced, 62.2 nTPM)
- ERBB2 (erb-b2 receptor tyrosine kinase 2): (group enriched, 445.4 nTPM)
- SPRR1B (small proline rich protein 1B): (cancer enhanced, 87.2 nTPM)
- DMRT2 (doublesex and mab-3 related transcription factor 2): (cancer enhanced, 5.8 nTPM)
- GAST (gastrin): (group enriched, 4.6 nTPM)
- SPRR2E (small proline rich protein 2E): (cancer enhanced, 9.7 nTPM)
- CDC20B (cell division cycle 20B): (cancer enhanced, 1.1 nTPM)
- DSG1 (desmoglein 1): (cancer enhanced, 1.7 nTPM)
- TPRG1 (tumor protein p63 regulated 1): (cancer enhanced, 7.8 nTPM)
- KRT16 (keratin 16): (cancer enhanced, 107.9 nTPM)
- OR11H7 (olfactory receptor family 11 subfamily H member 7 (gene/pseudogene)): (cancer enhanced, 1.6 nTPM)
- CALML5 (calmodulin like 5): (cancer enhanced, 54.5 nTPM)
- REG4 (regenerating family member 4): (group enriched, 120.2 nTPM)
- IRX4 (iroquois homeobox 4): (cancer enhanced, 7.0 nTPM)
- SPRR1A (small proline rich protein 1A): (cancer enhanced, 48.8 nTPM)
- EVPLL (envoplakin like): (cancer enhanced, 1.6 nTPM)
- SERPINB13 (serpin family B member 13): (group enriched, 15.6 nTPM)
- LY6D (lymphocyte antigen 6 family member D): (cancer enhanced, 170.2 nTPM)
- RNASE10 (ribonuclease A family member 10 (inactive)): (cancer enhanced, 3.4 nTPM)
- CTSE (cathepsin E): (group enriched, 48.8 nTPM)
- NTRK2 (neurotrophic receptor tyrosine kinase 2): (cancer enhanced, 9.1 nTPM)
- TMPRSS11D (transmembrane serine protease 11D): (cancer enhanced, 2.1 nTPM)
- ARHGEF4 (Rho guanine nucleotide exchange factor 4): (cancer enhanced, 18.6 nTPM)
- MAGEA9 (MAGE family member A9): (cancer enhanced, 3.8 nTPM)
- IL33R (interleukin 33 receptor): (cancer enhanced, 24.0 nTPM)
- CIST1 (colon, intestine and stomach enriched 1): (cancer enriched, 7.1 nTPM)
- AMDHD1 (amidohydrolase domain containing 1): (cancer enhanced, 59.8 nTPM)
- TP63 (tumor protein p63): (cancer enhanced, 114.7 nTPM)
- GJB7 (gap junction protein beta 7): (cancer enhanced, 2.2 nTPM)
- CYP1A1 (cytochrome P450 family 1 subfamily A member 1): (cancer enhanced, 95.1 nTPM)
- CHD9NB (CHD9 neighbor): (cancer enhanced, 8.7 nTPM)
- KRTDAP (keratinocyte differentiation associated protein): (group enriched, 42.8 nTPM)
- SLC52A1 (solute carrier family 52 member 1): (group enriched, 5.0 nTPM)
- KRTAP4-1 (keratin associated protein 4-1): (cancer enhanced, 1.5 nTPM)
- FGF21 (fibroblast growth factor 21): (cancer enhanced, 1.6 nTPM)
- ADH7 (alcohol dehydrogenase 7 (class IV), mu or sigma polypeptide): (group enriched, 32.8 nTPM)
- ALPP (alkaline phosphatase, placental): (cancer enhanced, 48.0 nTPM)
- GJB6 (gap junction protein beta 6): (group enriched, 26.2 nTPM)
- GREP1 (glycine rich extracellular protein 1): (group enriched, 4.3 nTPM)
- FAT2 (FAT atypical cadherin 2): (cancer enhanced, 27.8 nTPM)
- AKR1C1 (aldo-keto reductase family 1 member C1): (cancer enhanced, 532.2 nTPM)
- KLK13 (kallikrein related peptidase 13): (cancer enhanced, 5.4 nTPM)
- CERS3 (ceramide synthase 3): (group enriched, 2.9 nTPM)
- UPK3BL2 (uroplakin 3B like 2): (group enriched, 8.9 nTPM)
- SCGB1A1 (secretoglobin family 1A member 1): (group enriched, 174.9 nTPM)
- SLURP1 (secreted LY6/PLAUR domain containing 1): (group enriched, 1.7 nTPM)
- PGAP3 (post-GPI attachment to proteins phospholipase 3): (cancer enhanced, 77.4 nTPM)
- HCAR2 (hydroxycarboxylic acid receptor 2): (cancer enhanced, 21.1 nTPM)
- CST5 (cystatin D): (cancer enhanced, 2.2 nTPM)
- GRB7 (growth factor receptor bound protein 7): (cancer enhanced, 160.3 nTPM)
- GBP6 (guanylate binding protein family member 6): (cancer enhanced, 13.5 nTPM)
- SACK1C (scaffolding CK1 anchoring protein C): (group enriched, 1.8 nTPM)
- AKR1C2 (aldo-keto reductase family 1 member C2): (group enriched, 1222.9 nTPM)
- PTPRZ1 (protein tyrosine phosphatase receptor type Z1): (cancer enhanced, 21.7 nTPM)
- HSD11B1 (hydroxysteroid 11-beta dehydrogenase 1): (cancer enhanced, 20.1 nTPM)
- KCNK7 (potassium two pore domain channel subfamily K member 7): (cancer enhanced, 2.9 nTPM)
- DSC3 (desmocollin 3): (group enriched, 44.7 nTPM)
- CREG2 (cellular repressor of E1A stimulated genes 2): (cancer enhanced, 2.3 nTPM)
- BRDT (bromodomain testis associated): (cancer enhanced, 9.1 nTPM)
- UGT1A7 (UDP glucuronosyltransferase family 1 member A7): (cancer enhanced, 6.6 nTPM)
- PKP1 (plakophilin 1): (cancer enhanced, 70.1 nTPM)
- LGALS7 (galectin 7): (group enriched, 12.5 nTPM)
- KRT5 (keratin 5): (cancer enhanced, 1910.0 nTPM)
- CBY2 (chibby family member 2): (cancer enhanced, 1.1 nTPM)
- CLCA2 (chloride channel accessory 2): (group enriched, 13.5 nTPM)
- TDRD5 (tudor domain containing 5): (cancer enhanced, 2.5 nTPM)
- KHDC1L (KH domain containing 1 like): (cancer enhanced, 6.0 nTPM)
- DUOXA1 (dual oxidase maturation factor 1): (group enriched, 9.7 nTPM)
- LCE3D (late cornified envelope 3D): (group enriched, 4.1 nTPM)
- DUOX2 (dual oxidase 2): (cancer enhanced, 2.2 nTPM)
- AGR2 (anterior gradient 2, protein disulphide isomerase family member): (cancer enhanced, 605.6 nTPM)
